cytoskeleton
Saccharomyces cerevisiae S288C, Gene Ontology annotations

A cellular structure that forms the internal framework of eukaryotic and prokaryotic cells. The cytoskeleton includes intermediate filaments, microfilaments, microtubules, the microtrabecular lattice, and other structures characterized by a polymeric filamentous nature and long-range order within the cell. The various elements of the cytoskeleton not only serve in the maintenance of cellular shape but also have roles in other cellular functions, including cellular movement, cell division, endocytosis, and movement of organelles.

Identifier: GO:0005856
Parent terms: is a intracellular membraneless organelle
Child terms with annotated genes: septin ring (23); actin cytoskeleton (87); microtubule cytoskeleton (141); cortical cytoskeleton (79); septin cytoskeleton (32); septin filament array (5); septin collar (8); split septin rings (6); intermediate filament cytoskeleton (1); tubulin complex (3); polymeric cytoskeletal fiber (57)
Aspect: cellular component
Evidence codes: IBA biological aspect of ancestor; IDA direct assay; IEA electronic annotation; IMP mutant phenotype

Genes annotated directly (4):
- GCS1 (GTPase-activating protein GCS1): located in, IMP PMID:10069805
- SPC110 (Spc110p): is active in, IBA
- RHO5 (Rho family GTPase RHO5): is active in, IBA
- PKC1 (protein kinase C): located in, IDA PMID:15910746

Genes annotated directly: located in, IEA (63):
- ABP140 (tRNA(Thr) (cytosine(32)-N(3))-methyltransferase)
- PAC2 (Pac2p)
- SPH1 (Sph1p)
- VPS1 (dynamin-like GTPase VPS1)
- NDL1 (Ndl1p)
- TPM2 (tropomyosin TPM2)
- BSP1 (Bsp1p)
- DYN1 (dynein heavy chain)
- ACT1 (actin)
- PAC11 (dynein intermediate chain)
- RBL2 (Rbl2p)
- HOF1 (formin-binding protein HOF1)
- KAR3 (Kar3p)
- ARP10 (Arp10p)
- FIN1 (Fin1p)
- COF1 (cofilin)
- BER1 (Ber1p)
- ARC18 (Arc18p)
- SAC7 (GTPase-activating protein SAC7)
- RVS167 (amphiphysin)
- CAP1 (Cap1p)
- JNM1 (Jnm1p)
- TMA19 (Tma19p)
- GIC1 (Gic1p)
- KIN4 (putative serine/threonine protein kinase KIN4)
- VIP1 (inositol polyphosphate kinase VIP1)
- TEF1 (translation elongation factor EF-1 alpha)
- RGA2 (GTPase-activating protein RGA2)
- USO1 (Uso1p)
- TWF1 (twinfilin TWF1)
- LSB5 (Lsb5p)
- ATG31 (Atg31p)
- CBF5 (pseudouridine synthase CBF5)
- SNF1 (AMP-activated serine/threonine-protein kinase catalytic subunit SNF1)
- VIK1 (Vik1p)
- ARP1 (actin-related protein 1)
- AIP1 (Aip1p)
- ARP8 (Arp8p)
- CAP2 (F-actin-capping protein subunit beta)
- DYN2 (dynein light chain)
- ALF1 (Alf1p)
- TUB1 (alpha-tubulin TUB1)
- RVS161 (amphiphysin-like protein RVS161)
- STU1 (Stu1p)
- BIM1 (microtubule-binding protein BIM1)
- TUB3 (alpha-tubulin TUB3)
- SMY1 (Smy1p)
- TUB2 (beta-tubulin)
- DYN3 (dynein light intermediate chain)
- VRP1 (Vrp1p)
- TPM1 (tropomyosin TPM1)
- KAR9 (Kar9p)
- CIN2 (GTPase-activating protein CIN2)
- TEF2 (translation elongation factor EF-1 alpha)
- PAC1 (Pac1p)
- KIP2 (Kip2p)
- BEM1 (phosphatidylinositol-3-phosphate-binding protein BEM1)
- CIK1 (Cik1p)
- VPS52 (Vps52p)
- KIP3 (tubulin-dependent ATPase KIP3)
- NIP100 (Nip100p)
- SHE1 (She1p)
- GIC2 (Gic2p)

Further genes annotated to more specific terms (197):
ABP1, ADY3, ADY4, AIM21, AIM3, AIM44, AIM7, AME1, APC1, APP1, ARC15, ARC19, ARC35, ARC40, ARK1, ARP2, ARP3, ASE1, ASK1, ATG11, AXL2, BBC1, BBP1, BFA1, BIK1,
BIR1, BNI1, BNI4, BNI5, BNR1, BUB2, BUD14, BUD3, BUD4, BUD6, BZZ1, CBF2, CDC10, CDC11, CDC12, CDC14, CDC15, CDC3, CDC31, CDC42, CDC5, CDC7, CHC1, CIN4, CIN8,
CLB1, CLB2, CLB3, CLB4, CLB5, CLB6, CMD1, CMG1, CNM67, CRM1, CRN1, CSA1, CSM1, CYK3, DAD1, DAD2, DAD3, DAD4, DAM1, DBF2, DBF20, DBF4, DMA2, DNM1, DSL1,
DSN1, DUO1, EDE1, ELM1, EMG1, END3, ENT4, ESP1, FKS1, GIN4, GLC7, GRR1, GTS1, HRR25, HSK3, HSL1, HSL7, HYM1, IBD2, INN1, INP51, INP52, INP53, IPL1, IQG1,
IRC15, ISW2, KAR1, KCC4, KIN3, KIP1, LAS17, LDB17, LDB18, LSB1, LSB3, LSP1, MAD1, MAD2, MCK1, MGM1, MHP1, MLC1, MLC2, MLP2, MOB1, MPC54, MPS1, MPS2, MPS3,
MTW1, MYO1, MYO2, MYO3, MYO4, MYO5, NAP1, NBA1, NBL1, NBP1, NDC1, NDJ1, NIS1, NNF1, NSL1, NUD1, NUF2, PAL1, PAL2, PAN1, PDS1, PFS1, PIL1, PIN3, PRK1,
PRM3, RGA1, RGD1, RSP5, RTS1, SAC6, SCD5, SCP1, SFI1, SGO1, SHS1, SIZ1, SLA1, SLA2, SLD7, SLI15, SLK19, SMT3, SPA2, SPC19, SPC29, SPC34, SPC42, SPC72, SPC97,
SPC98, SPO13, SPO21, SPO74, SPR28, SPR3, SRV2, STU2, SWF1, SYP1, TDA2, TEM1, TPD3, TUB4, TYC1, UTR2, YKL222C, YKR041W, YPP1, YSC84, YSW1, ZIP1
